Organism: Canis lupus familiaris
Source: Gene Ontology annotations
Aspect: biological process
Evidence codes: IBA biological aspect of ancestor; IEA electronic annotation; ISS sequence or structural similarity

Genes annotated directly (3):
- CCL3 (chemokine (C-C motif) ligand 3): involved in, ISS
- LGALS3 (galectin 3): involved in, IBA; IEA
- PDGFB (platelet derived growth factor subunit B): involved in, ISS

Genes annotated directly: involved in, IEA (8):
- ANXA1 (annexin A1)
- CCL26 (C-C motif chemokine ligand 26)
- CCR1 (chemokine (C-C motif) receptor 1)
- CTSG (cathepsin G)
- CXCL17 (C-X-C motif chemokine ligand 17)
- FLT1 (fms related receptor tyrosine kinase 1)
- MSMP (microseminoprotein, prostate associated)
- PTPRO (protein tyrosine phosphatase receptor type O)

GO term: monocyte chemotaxis
The movement of a monocyte in response to an external stimulus.
Identifier: GO:0002548
Parent terms: is a leukocyte chemotaxis; is a mononuclear cell migration; is a myeloid leukocyte migration
